Organism: Homo sapiens
Source: Harmonizome dataset GO Biological Process Annotations 2015
Set type: biological process

Genes (18):
- APOE (apolipoprotein E)
- CHRM1 (cholinergic receptor muscarinic 1)
- CHRM2 (cholinergic receptor muscarinic 2)
- CHRM3 (cholinergic receptor muscarinic 3)
- CHRM4 (cholinergic receptor muscarinic 4)
- CHRM5 (cholinergic receptor muscarinic 5)
- CHRNA10 (cholinergic receptor nicotinic alpha 10 subunit)
- CHRNA3 (cholinergic receptor nicotinic alpha 3 subunit)
- CHRNA4 (cholinergic receptor nicotinic alpha 4 subunit)
- CHRNB1 (cholinergic receptor nicotinic beta 1 subunit)
- CHRNB2 (cholinergic receptor nicotinic beta 2 subunit)
- CHRNB3 (cholinergic receptor nicotinic beta 3 subunit)
- CHRNB4 (cholinergic receptor nicotinic beta 4 subunit)
- CHRNE (cholinergic receptor nicotinic epsilon subunit)
- NQO1 (NAD(P)H quinone dehydrogenase 1)
- RAPSN (receptor associated protein of the synapse)
- RIC3 (RIC3 acetylcholine receptor chaperone)
- SLC5A7 (solute carrier family 5 member 7)

Gene set: synaptic transmission, cholinergic
The process of communication from a neuron to a target (neuron, muscle, or secretory cell) across a synapse using the neurotransmitter acetylcholine. (Gene Ontology, GO_0007271)
Link: http://amigo.geneontology.org/amigo/term/GO:0007271
